Organism: Canis lupus familiaris
Source: Gene Ontology annotations
Aspect: cellular component
Evidence codes: IBA biological aspect of ancestor; IEA electronic annotation

Genes annotated directly: part of, IBA; IEA (5):
BLOC1S2, TUBGCP2, TUBGCP4, TUBGCP5, TUBGCP6

Genes annotated directly: part of, IEA (5):
MZT1 TOPORS TUBG1 TUBG2 TUBGCP3

Further genes annotated to more specific terms (2):
CDK5RAP2, NME7

GO term: gamma-tubulin complex
A multiprotein complex composed of gamma-tubulin and other non-tubulin proteins. Gamma-tubulin complexes are localized to microtubule organizing centers, and play an important role in the nucleation of microtubules. The number and complexity of non-tubulin proteins associated with these complexes varies between species.
Identifier: GO:0000930
Parent terms: is a protein-containing complex; part of microtubule organizing center
Child terms with annotated genes: gamma-tubulin ring complex (6)
